Organism: Homo sapiens
Source: ChEA3 tissue library, upper GI
Content: genes co-expressed with the factor in samples of this tissue

Co-expressed genes (300):
VN1R74P, RP4-669P10.19, RAC1P5, VPS35P1, RP11-365D23.2, RP11-485M7.1, RPL17P2, RP11-681H10.1, ABCF2, AC005307.3, ZDHHC20P3, CTD-2265D6.2, RP11-1152B5.1, RP11-471J7.1, ST6GALNAC4P1, SERBP1P3, NUFIP1P1, FCRLA, LDHAP4, RPS26P4, RP11-383F6.1, RP4-675G8.3, CTD-2339M3.1, RPL7AP4, RPL23AP83,
RPL31P61, AC079807.1, RPL17P44, TMED1, RP1-228H13.2, RP11-256G5.1, TMSB15B, BCRP3, MRPS22, PPIAL4D, HOXA9, NR2E1, RP11-435F13.2, CMTM5, CLCC1, CTC-448F2.3, RP11-466F5.6, RP11-296O14.1, RPS26P28, OR6C4, CD200R1L, RP11-93H12.3, CTD-2315A10.2, RP11-570P14.1, RP11-440K22.1,
RP11-134F2.7, USP1, CACNG4, CEP57L1P1, AC245015.1, AC007560.1, RP11-432F4.2, MTFR2, AC108039.1, RPL21P109, RP13-75G22.1, RP11-451O13.1, RP11-678D18.1, KCNIP3, LSM4, RPL31P28, TEKT5, GAPDHP39, GS1-309P15.4, ATAD1, SLC22A10, KRT8P36, CTC-260E6.2, RP11-446E24.4, AC068724.1,
MEIOB, POGLUT2P1, KIF4A, FMO4, CHMP7, RP1-309K20.6, AC009245.3, TBC1D10A, PABPC3, OR10R1P, HEY1, MYOZ2, AC105399.2, LAYN, ENOX1, SYCE1L, BUB1B, RP11-83J16.1, RP11-662B19.1, GLRX2, MELK, ZSCAN25, RPL3P9, CCDC51, PRAMEF19,
VRTN, CTC-329H14.1, SKP1P1, EBLN2, KLHL18, PPP4R1, RGS7BP, VAX1, PTPN5, SALL1, LAMP5, RPS3AP30, HNRNPA3, MEX3C, SEPTIN7P7, NMNAT1P1, RPL21P33, RAD51, RP11-326E7.1, ZNF416, NTM, RP11-93K22.1, PUS10, OPCML, RP11-51F16.8,
ENTR1, KHDRBS1, FAHD2CP, ROPN1, RPSAP43, GFM1, OTOG, STOX1, ZNF593, USP8P1, FABP5P1, NTSR1, RP11-235D19.2, MDFI, RP13-140E4.1, H3C9P, ARRDC5, HSPA8P1, FAM234A, RBM10, BCAN, DDX59, SMC1A, LIN9, EID2B,
RP11-77H9.1, CPSF4, RP11-452G18.2, STK25, ZNF671, HELLS, GPSM3, SAMM50, RAB20, MKI67, KBTBD7, SOX10, CCNA2, FABP5P10, EML1, CPAP, SPHAR, ATP5MC2P1, TSFM, RPSAP52, C8orf33, UTP23, AC108059.2, TP53, NOC2L,
SERPINH1P1, FEN1, VEGFD, C8orf88, GPSM1, SRRT, PEX10, DHRSX, RPL17P51, SLC35A2, DUTP6, PMFBP1, AC138517.4, JPH1, SETD1A, DHX16, CELSR3, RP5-862P8.2, RP11-463H24.1, TOMM20P4, RP1-303A1.1, SHD, RP4-764D2.1, RP1-101G11.2, NDUFAF4P1,
RP11-287J9.1, PGRMC2, CASP9, SMIM31, SMC4, RP11-367O10.1, AC073657.1, MED4, RPL31P35, FBXO5, RP11-168J18.6, PALS2, ZFP37, GOLGA6L11P, ECEL1P1, ADAM23, EDNRB, AURKB, RP11-382H24.2, ZWILCH, RP11-67P15.1, RAD54L, RPL13AP23, SLC25A15P3, RPL6,
MRPL10, R3HDM1, TRIM21, ERMN, RP11-570J4.1, FZR1, FZD1, MTND4P6, ELOCP32, NBEAP1, AC130464.1, RPL23AP46, ZG16B, MYBPHL, MCM10, DEPDC1B, PGM1, LRRC61, LYPD1, RPL4P3, HILPDA, HNRNPF, H4C11, KCND1, TRMO,
CDT1, CRHR2, NUCKS1, RPL22P18, RP11-15J10.8, CHST1, MTCYBP32, TMEM253, EPDR1, CKAP2L, ATAD5, SPHKAP, DNAAF6, SKA3, AL161905.1, GMCL1P2, ELFN1, CTD-2021K4.1, STC1, RPS2P52, PSMB7, MTND6P18, ANP32B, TYMS, RPL21P129,
GNAI1, RP11-254A17.1, CBFB, AC009022.1, FIBIN, SV2A, TIPARP, CCNJL, ATPAF1, RP11-112J1.1, ZNF451, CNBP, POLD1, ACSL3, USP17L2, ALG1L7P, GINM1, HSD17B2, H2BC9, ATP5F1AP3, RBM44, ZNF195, REXO4, HTR2C, ADAT3

Transcription factor: E2F3 (E2F transcription factor 3)
